Organism: Homo sapiens
Source: Harmonizome dataset Pathway Commons Protein-Protein Interactions
Set type: interacting protein
Association: protein-protein associations from low-throughput or high-throughput protein-protein interaction data
Measurement: association by data aggregation

Genes (8):
VCAM1, ICAM3, GRIA3, ITGB2, GRIA4, FYN, GRIA1, GRIA2

Set: ITGAD
integrin, alpha D.  (NCBI Entrez Gene Database, 3681)
Link: http://www.ncbi.nlm.nih.gov/gene/3681
